# SMAD4 (SMAD family member 4)

Organism: Homo sapiens
Source: ChEA3 tissue library, breast
Content: genes co-expressed with the factor in samples of this tissue

Co-expressed genes (300):
RUFY3, C10orf62, U51561.1, IMP3P1, AC068831.12, POM121L10P, DUSP8P2, ZNF555, AC093166.2, CTD-2555K7.3, DPEP3, SHC1P1, RP11-345P4.11, RP11-20P5.2, CICP7, RP5-998G20.1, FGFR3P1, OR7A18P, ADAMTSL1, IZUMO1R, DMRTB1, RPSAP34, NPAP1P6, NYX, ACTL7B,
ACNATP, MTND2P17, OR51S1, AC114814.2, IL17B, OR2P1P, PURA, GAPDHP45, RP4-562J12.1, KRT8P19, AC002523.1, SPMAP1, PEAK3, R3HDM4, RPSAP66, CLRN2, MRPS21P2, AC138035.3, SLC25A36P1, MARK2P17, OR10H1, LY6L, CAPZA3, ECM1P2, TMEM17,
RP11-548K12.7, RP1-159M24.1, UGT2A2, KRT74, FGF6, UBBP3, SLC4A9, GNAT1, BMS1P8, RP1-169K13.3, OR4A4P, POU5F1P6, DRD3, GYG1P1, GLUD1P3, NUS1P3, AC097523.1, PHOX2B, CH507-236L23.5, OR4B1, RP11-420L9.2, RP11-963H1.1, TAAR2, OR2L1P, RPL34P29,
IFNA10, AC062016.2, RP11-570J4.2, RP11-351O2.2, RP11-29B11.5, DMC1, LA16C-60H5.7, GGTA2P, TAS1R2, AC104131.1, HMGB3P7, SERPINA2, IFNLR1, SPATA31F2P, AC111200.7, PLPP4, RP11-959I15.1, FATE1, RP11-344N17.6, AC006130.4, LHFPL1, OR4G4P, BCAR1P2, KRT27, GAPDHP23,
KRTAP4-5, OR6J1, RP11-6B19.3, LGI3, RP11-116B19.2, RP13-672B3.5, GLTPD2, RP11-548K12.6, SLAMF1, DAGLB, KRTAP5-5, AC006022.4, HIGD1AP14, RP11-417B4.3, RP11-810H18.1, TMEM229A, TNRC18P2, SERPINH1P1, CICP19, POM121L4P, IGHVII-78-1, OR1A1, AF238378.7, ALG1L15P, KRTAP10-3,
HMGN1P2, NTSR2, ASIC2, MPC1L, CBFA2T2, TMEM235, CTDP1, DUSP8P1, RP11-395C3.1, CST13P, AC013399.3, OR2A7, REG1B, LCN9, KIR2DL2, AQP2, GPR83, RP11-1360M22.2, AC104308.2, RP11-424C20.2, NR1H3, ZAN, RPSAP15, OR2T27, MAG,
CDNF, IL3, MTCO1P52, MRGPRX3, SALL4P6, RBM8B, DNAJB1P1, AC005722.4, OR4A42P, RP11-457I16.4, GRAMD4P6, GLUD1P2, SFPQP1, TMEM97P1, TEX55, PTP4A1P3, RPL18AP16, BPIFB4, EPC1, ADAD1, DENND1C, AL022345.10, ZNF415, RP11-368P15.1, RFKP2,
CD2, RRP7A, MAGEA10, RP11-212D19.5, RP11-492D6.3, RP11-356C4.6, SSTR4, AC010240.3, GAPDHP21, CCN6, GLT6D1, GOLGA2P4, PGA5, KRTAP4-1, ATOH7, IGKV2D-18, R3HDML, GAPDHP48, NF1P12, CSF2RB, CRLF2, FOXL2, KCNT2, MUC17, RP11-404G16.2,
HNRNPA1P39, CTC-295J13.3, RP11-24M17.5, SNX18P9, CAPN14, SIGLEC12, AC005336.5, ATP4A, NKX2-3, OR52B6, OR7A1P, AF196972.4, NKX2-6, LL22NC03-80A10.6, TTBK1, RIBC1, OR2L2, LIPM, ZMYND15, RP11-267M23.6, OR8G1, FKBP11, DMRT3, PDE4C, VRTN,
OR2A5, PRSS36, ERICH4, SSX6P, HLA-J, CTD-2200P10.1, DMRTA2, TMEM108, CLUHP3, CACTIN, RP11-335G20.7, ZSCAN20, OPN4, CTD-2160D9.1, TRIM24, RP11-409K20.7, AC009518.2, RP13-93L13.2, RP11-791G16.4, PRR13P3, MYLKP1, MTCO2P9, POU2F3, DEFA5, TOMM40L,
RP13-444K19.1, RPL12P20, RP11-439M15.1, KIR3DP1, OR51H2P, KIR2DP1, HSD3BP1, HNRNPA1P70, RPSAP40, MROH7-TTC4, OR6C2, ZNF304, POM121L6P, OR7E158P, GBX2, RP11-480N24.4, KLF2P1, ZNF71, RP11-556O9.3, FOXP3, KIF4CP, RP3-341D10.1, MUC22, IGLC6, MEP1AP4,
RPP25L, ZNF274, TRIM49D2, CDK17, PIK3AP1, BARHL1, CCDC12, CDKL4, SLC25A6P1, RP11-146E13.5, OR10H2, CERK, ZSCAN5B, HRH2, ZNF689, RP11-697N18.2, OR1S2, SSTR5, RASGRP3, SIGLEC21P, RP11-864J10.2, ROR1, ULBP2, PHYHIPL, RPL6P25
